GO term: Gemini of Cajal bodies
Species: Xenopus laevis
Database: Gene Ontology annotations
Description: Nuclear bodies frequently found near or associated with Cajal bodies (also called coiled bodies or CBs). Gemini of coiled bodies, or 'gems', are similar in size and shape to CBs, and often indistinguishable under the microscope. Unlike CBs, gems do not contain small nuclear ribonucleoproteins (snRNPs); they contain a protein called survivor of motor neurons (SMN) whose function relates to snRNP biogenesis. Gems are believed to assist CBs in snRNP biogenesis, and to play a role in the etiology of spinal muscular atrophy (SMA).
Identifier: GO:0097504
Synonyms: Gemini of coiled bodies; Gems
Parent terms: is a nuclear body
Aspect: cellular component
Evidence codes: IEA electronic annotation; ISS sequence or structural similarity

Genes annotated directly (1):
- npat.S (nuclear protein, ataxia-telangiectasia locus S homeolog): located in, ISS

Genes annotated directly: located in, IEA (6):
- gemin2.S (gem nuclear organelle associated protein 2 S homeolog)
- gemin6.L (gem nuclear organelle associated protein 6 L homeolog)
- gemin6.S (gem nuclear organelle associated protein 6 S homeolog)
- smn1.L (survival of motor neuron 1 L homeolog)
- smn1.S (survival of motor neuron 1 S homeolog)
- zpr1.L (ZPR1 zinc finger L homeolog)
